tumor of exocrine pancreas
Homo sapiens, Harmonizome dataset DISEASES Text-mining Gene-Disease Association Evidence Scores

Set type: disease
Association: gene-disease associations from automated text-mining of biomedical literature
Measurement: association by text-mining

Genes (17):
- GDI1 (GDP dissociation inhibitor 1)
- GDI2 (GDP dissociation inhibitor 2)
- RAB3D (RAB3D, member RAS oncogene family)
- MUC2 (mucin 2, oligomeric mucus/gel-forming)
- MUC1 (mucin 1, cell surface associated)
- MUC6 (mucin 6, oligomeric mucus/gel-forming (gene/pseudogene))
- GNAS (GNAS complex locus)
- EZH2 (enhancer of zeste 2 polycomb repressive complex 2 subunit)
- CDX2 (caudal type homeobox 2)
- MUC5B (mucin 5B, oligomeric mucus/gel-forming)
- CDKN1B (cyclin dependent kinase inhibitor 1B)
- PROM1 (prominin 1)
- KRT20 (keratin 20)
- HSP90AA1 (heat shock protein 90 alpha family class A member 1)
- KRT7 (keratin 7)
- NRAS (NRAS proto-oncogene, GTPase)
- TP53 (tumor protein p53)
